sparfloxacin
Homo sapiens, DSigDB

Evidence: approved drug, PubChem bioassay activity

Targets (2):
- AR (androgen receptor): Potency 21.1317 uM
- KCNH2 (potassium voltage-gated channel subfamily H member 2): IC50 18.0 uM; IC50 18.197 uM; IC50 21.7 uM; IC50 26.3027 uM
